Transcription factor: ZBTB44 (zinc finger and BTB domain containing 44)
Species: Homo sapiens
Database: ChEA3 tissue library, upper GI
Content: genes co-expressed with the factor in samples of this tissue

Co-expressed genes (300):
RP11-432F4.2, SYS1-DBNDD2, VDAC1P4, GAPDHP39, CD200R1L, RPL21P109, RP11-440K22.1, RP11-760D2.7, RP11-451O13.1, BIRC6, CTD-2315A10.2, OR6C4, AC245015.1, RP11-93H12.3, TEKT5, AGTR1, FBXW2, CEP57L1P1, RP11-296O14.1, AC009065.1, RP13-75G22.1, CTC-448F2.3, RP11-678D18.1, CTC-260E6.2, SLC22A10,
RBMX, SYNE1, F8, PIK3R3, AFTPH, RAB12, FBXL14, LAMA2, TRO, PODN, MAP2K4, AC108039.1, RP11-435F13.2, RP13-140E4.1, RP11-446E24.4, LIFR, PTPRB, FBXL22, TNFSF12-TNFSF13, RP11-701H24.9, RP11-134F2.7, GIPC3, CDON, RP11-83J16.1, MAMDC2,
HEY1, PTGIS, TET2, RP11-570P14.1, TMEM107, AOX1, IGSF11, SCARA5, AC105399.2, OR10R1P, TGFBR2, PLCL2, LSM1P1, PKHD1L1, INMT, RPSAP43, LAMP5, PCDHGC5, SHOC2, C3, MTRNR2L4, SMAD4, CSKMT, AC069063.2, FRAS1,
KRT18P4, ADCY9, ABCA8, DCHS1, ROPN1, AFF4, LNPEP, BANF1P3, CILP, KCNJ2, CYP4A11, ITGA1, TUBBP2, SLC1A7, TEX101, SIAE, OPN1SW, BCL7B, SEPTIN7P7, RABGGTB, LRP1, ARHGEF12, SHC4, FCGR2A, C4B_2,
TMC5, BLTP3A, SAMD4B, BTBD18, NOP56, LMBRD2, AC007560.1, MAP3K5, PLP1, CDS2, RPS10P3, DIRC3, PRLR, SMG1, RP5-972B16.2, CLIC4, RP4-701O16.5, ZNF75A, DYNLL1P3, USP24, RP5-1119A7.11, IL13RA1, RP11-162P23.2, AP000654.5, YME1L1P1,
RP11-261C10.8, BDH2P1, IGHV3-13, PRKCH, MTCO3P22, RP11-760D2.13, RP11-1217F2.9, RP11-972K6.1, TCF7, CHIA, ZHX3, PER1, ASIP, SAMD13, ACTN2, KLF9, SCAND3, FKBP4P6, SNHG32, LIPJ, HIPK3, MYH8, RP11-544O24.2, DNAJC19P9, ZNF160,
MINAR1, NOP53, CRYBG3, RP11-104G3.7, TNFSF13B, RP5-837I24.1, IL6ST, ACP2, AAK1, RNF213, NEGR1, NOP58, CTC1, USP38, CCAR1, RP11-320L11.2, DDX39B, FOXD3, B3GAT2, CTAGE9, FZD4, PTPRS, B3GALT4, NOTCH2, SLC22A3,
MGAT4A, TCAF1P1, ARHGAP10, ARPC3P1, NDUFS7, TMEM253, BACE2, KRT8P39, ZNF484, NRROS, UBAP2, PCDHGB8P, MED13L, SLC16A7, PGAM4, PCDHGA12, GNL3, PARP3, CTD-2192J16.24, MCM9, PNRC2P1, CDK18, ATP11B, KIT, KDF1,
SPG11, TM2D1, SYTL5, DMD, NXPH3, PRDM2, BCAN, TACR2, RANBP3L, UBR4, ZBTB18, IGF2R, BCL6, CLEC16A, SUDS3P1, EIF4A2, SYNE2, MED23, ST6GALNAC1, RANBP1, DOCK1, MACF1, MAPK9, ABHD13, BLTP1,
BMS1P8, TMEM171, SLC9A3, VPS13A, ZBTB37, DOCK11, ZBTB16, PIKFYVE, SMYD1, PRR15L, ERBB3, COX4I1P2, RP11-231C18.3, ABCB6, MTHFR, ADGRF5, ATL3, RAB43P1, FSD2, ITGAV, SETD3, EEF1A1P5, CSNK2A3, FEM1B, RTL1,
DOCK2, RPL23A, KDR, KL, UBAP2L, CCNL1, TIMP3, FKBP5, ARHGEF37, HERC1, AKAP1, ATP5MC2P4, RP3-354N19.3, PCDHGB7, BRWD1, RASEF, HIGD1A, TGFBR1, ETS1, NHLRC2, NEDD9, PLAAT5, PTPRJ, IRAK3, FAT3,
NTN4, NBAS, HES7, SERINC1, HOXD1, USP34, KCNJ16, FXYD4, MTND1P3, MXRA7, GPAT3, CASZ1, SOX10, DKC1, TAF1D, RP5-877J2.1, RP11-887P2.3, RP11-302B13.5, NRXN3, ZBTB12BP, AKR1C5P, AL358113.1, USP44, ALMS1, TEAD2
